microRNA set: RP11-1E3.1
Species: Homo sapiens
Database: miEAA, NPInter mature

microRNAs (1):
hsa-miR-367-3p
